Organism: Danio rerio
Source: Alliance of Genome Resources curated wild-type expression
Aspect: zebrafish anatomy

Genes expressed here (2):
- th (tyrosine hydroxylase): (Larval:Day 4, RNA in situ) PMID:17008447
- dbh (dopamine beta-hydroxylase (dopamine beta-monooxygenase)): (Pharyngula:Prim-25, RNA in situ) PMID:25248158; (Larval:Protruding-mouth, RNA in situ) PMID:18586978; 7 more

Structure: chromaffin cell
A cell that stores epinephrine secretory vesicles. During times of stress, the nervous system signals the vesicles to secrete their hormonal content. Their name derives from their ability to stain a brownish color with chromic salts. Characteristically, they are located in the adrenal medulla and paraganglia of the sympathetic nervous system.
Identifier: ZFA:0009099
Synonyms: phaeochromocyte
Parent terms: is a anatomical entity; is a neuroendocrine cell
